# developing vasculature of pelvic urethra

Organism: Mus musculus
Source: Alliance of Genome Resources curated wild-type expression
Aspect: anatomical structure

Genes expressed here (2):
- Mlh1 (mutL homolog 1): (TS22, RNA in situ) PMID:23920106
- Pms2 (PMS1 homolog2, mismatch repair system component): (TS22, RNA in situ) PMID:23920106

Identifier: EMAPA:36102
Parent terms: part of pelvic urethra
